# misfolded protein binding

Organism: Macaca mulatta
Source: Gene Ontology annotations
Aspect: molecular function
Evidence codes: IBA biological aspect of ancestor; IEA electronic annotation

Binding to a misfolded protein.

Genes annotated directly (3):
- BAG6 (BAG cochaperone 6): enables, IEA; IBA
- DNAJC10 (DnaJ heat shock protein family (Hsp40) member C10): enables, IEA; IBA
- CLUL1 (clusterin like 1): enables, IBA

Genes annotated directly: enables, IBA; IEA (4):
- DNAJC3 (DnaJ heat shock protein family (Hsp40) member C3)
- DNAJB11 (DnaJ heat shock protein family (Hsp40) member B11)
- DNAJB9 (DnaJ heat shock protein family (Hsp40) member B9)
- CLU (clusterin)

Genes annotated directly: enables, IEA (6):
EIF2AK3 HSPA5 SDF2L1 LONRF2 SDF2 EDEM1

Identifier: GO:0051787
Parent terms: is a protein binding
